Relations of Homo sapiens ZNF3 in MSigDB transcription factor motif sets, through Pathway Commons

ZNF3 has its expression controlled by HNF4A; LEF1.